RUNX2 (RUNX family transcription factor 2)
Homo sapiens, ChEA3 tissue library, osteoblast

Content: genes co-expressed with the factor in samples of this tissue

Co-expressed genes (300):
MARCKS, SPIN1, BNC2, CEP85L, MBNL2, IRF2BP2, TASOR, BICC1, PTPN13, ECPAS, ZSCAN23, DSE, TCF12, WDR5B, MED13L, ZZZ3, PALS2, EPM2AIP1, SMAD1, ATMIN, ATF7IP, UBR5, ATG2B, SP1, FSBP,
GCNT1, N4BP2, NBPF1, SOX4, AASS, PYGO1, ZC3H11A, SMAD4, ZNF658, ZNF782, UBE4B, NFATC3, FGFR2, GPC6, CGGBP1, PXK, TTC3, SRGAP2, ZNF638, RBM12B, GXYLT2, PCM1, CCDC144CP, PDE7A, TXLNA,
KANSL1L, RYK, CDH11, ICE1, TBC1D5, TBL1XR1, ARID1B, CHD9, UBE4A, ZNF623, ZMYM4, SPATA6, ZNF236, EML4, STK17B, TNKS, TUT4, KIF27, FBXO25, ARIH1, ATAD2B, PDS5A, PTPN14, KLF12, ANGEL2,
EPC1, ZNF280C, DIDO1, ZNF33A, CSDE1, NCOA2, ASH1L, BMP2K, ATF2, RESF1, SATB1, MCC, URI1, FZD5, SLC1A3, NSD1, CHD4, COL12A1, PPP3CA, RHOBTB3, ZSCAN12, USP28, KANSL1, USP45, TENM4,
RP11-378J18.6, TRIM33, MGA, KIF26B, CCN4, ZC2HC1A, KCTD3, ZSCAN31, CDK13, SLC30A7, SPG11, SERINC5, PTPRQ, KRABD2, PRDM5, KMT2C, SP3, USP22, USP34, MIOS, PSD3, NRIP1, TDRD3, RP13-36G14.3, CBLB,
EDRF1, POU2F1, RBM15B, HELZ, TENT2, ZBTB33, ZYG11B, ALDH6A1, MLLT10, RP11-549L6.2, ARHGAP32, PTEN, RP11-216P6.2, XRN1, HECTD1, AC121251.1, FBXL4, USP24, ZCCHC7, MIA3, BRWD1, LNX2, ICA1L, PAN3, RASAL2,
ARID2, ZBTB20, C6orf120, ERBIN, RP11-71C5.2, NOTCH2, TTN, ARHGAP12, SMG1, KCTD18, USP9X, NHS, LPAR6, CSNK1A1, PHF3, JMY, BEND6, APOL6, TULP4, RNF169, ZFX, SHPRH, PTP4A2, CEP162, ITGB8,
RP4-809F4.1, ZNF252P, PIKFYVE, CMTR2, NCOR1, TMEM33, DDX6, TMEM119, SMAD5, MLH3, RB1CC1, PHF20L1, IRAK1BP1, VWA8, SZT2, DENND4C, AC069213.4, TNFRSF19, RSBN1L, CADPS2, RP11-337A23.5, MIB1, ARHGEF12, APPBP2, COLEC12,
ANKRD26, DCDC2B, TRIM2, MAP3K4, VPS13D, FBXO21, CPSF2, BCKDHB, RP11-15E18.5, HERC1, SETX, PPP2R3A, UFL1, ZBTB41, TMEM64, RP11-180P8.4, APPL1, MCM9, KDM5A, ZNF772, BBOX1, UBN2, ZNF354C, MATCAP2, ZNF780B,
VMA21, MED13, ZBED6, ZNF417, THUMPD1, PDE4DIP, CTNNB1, STXBP5, APLF, EPC2, RSPRY1, SOCS5, RLIM, OFD1, ARL5A, PCF11, NRG1, EIF4B, RIMKLBP2, MSL2, PARN, KCNK2, ATM, BLTP1, PUS7L,
PTPRS, AC092881.1, TRIM13, FZD3, DYNC2H1, CSNK1G3, SMCHD1, TMEM26, MALT1, RANBP2, SLFN5, KRIT1, AC006994.1, ZC3H14, FOXP1, EIF2S3, INSR, ZNF510, ERCC6L2, SEBOX, TNRC6B, PARD3, RAB11FIP1P1, TACC1, EFCAB7,
VEZF1, ANKIB1, WDR27, PMS2, SRGAP2C, CNOT6L, SBF2, TIAM2, SMARCAD1, NBAS, SNX18, RP11-1023L17.1, ZNF141, SBNO1, IFT88, CELF1, AASDH, MYCBP2, RBMS3, RP11-1264N5.1, PPP6R3, TP53BP1, BAZ2B, H2AC15, ZNF33B
